3'-5'-DNA exonuclease activity
Arabidopsis thaliana, Gene Ontology annotations

Catalysis of the sequential cleavage of mononucleotides from a free 3' terminus of a DNA molecule.

Identifier: GO:0008296
Synonyms: 3'-5' exodeoxyribonuclease activity; 3'-5'-exodeoxyribonuclease activity
Parent terms: is a 3'-5' exonuclease activity; is a DNA exonuclease activity, producing 5'-phosphomonoesters
Child terms with annotated genes: single-stranded DNA 3'-5' DNA exonuclease activity (15); double-stranded DNA 3'-5' DNA exonuclease activity (3)
Aspect: molecular function
Evidence codes: IBA biological aspect of ancestor; IEA electronic annotation

Genes annotated directly (1):
- MRE11 (DNA repair and meiosis protein (Mre11)): enables, IEA

Genes annotated directly: enables, IBA (4):
AT5G63960, AT1G12244, AT3G52390, DPD1

Further genes annotated to more specific terms (18):
- AT4G36050 (endonuclease/exonuclease/phosphatase family protein)
- WRNEXO (Werner syndrome-like exonuclease)
- AT3G12430 (Polynucleotidyl transferase, ribonuclease H-like superfamily protein)
- AT5G06450 (Polynucleotidyl transferase, ribonuclease H-like superfamily protein)
- AT3G48425 (DNAse I-like superfamily protein)
- AT3G12470 (Polynucleotidyl transferase, ribonuclease H-like superfamily protein)
- AT4G13885 (Polynucleotidyl transferase, ribonuclease H-like superfamily protein)
- AT3G11770 (Polynucleotidyl transferase, ribonuclease H-like superfamily protein)
- AT2G36110 (Polynucleotidyl transferase, ribonuclease H-like superfamily protein)
- TIL1 (DNA polymerase epsilon catalytic subunit)
- AT3G12440 (Polynucleotidyl transferase, ribonuclease H-like superfamily protein)
- AT1G56310 (Polynucleotidyl transferase, ribonuclease H-like superfamily protein)
- AT3G12460 (Polynucleotidyl transferase, ribonuclease H-like superfamily protein)
- AT5G48350 (Polynucleotidyl transferase, ribonuclease H-like superfamily protein)
- ARP (apurinic endonuclease-redox protein)
- AT3G12410 (Polynucleotidyl transferase, ribonuclease H-like superfamily protein)
- TIL2 (DNA polymerase epsilon catalytic subunit)
- AT3G62320 (Polynucleotidyl transferase, ribonuclease H-like superfamily protein)
